# Stellate cell, Pancreas, Pancreatic Ductal Adenocarcinoma

Organism: Homo sapiens
Source: CellMarker 2.0
Tissue: Pancreas
Condition: Pancreatic Ductal Adenocarcinoma

Marker genes (5):
- PDGFRB (platelet derived growth factor receptor beta): experiment (PMID 31273297)
- NOTCH3 (notch receptor 3): experiment (PMID 33819739)
- ADIRF (adipogenesis regulatory factor): experiment (PMID 31273297)
- ACTA2 (actin alpha 2, smooth muscle): experiment (PMID 31273297)
- RGS5 (regulator of G protein signaling 5): experiment (PMID 31273297)

Cell Ontology: CL:0002410
Papers: Single-cell RNA-seq highlights intra-tumoral heterogeneity and malignant progression in pancreatic ductal adenocarcinoma. Cell research 2019 (PMID 31273297) | Single-cell RNA-seq reveals dynamic change in tumor microenvironment during pancreatic ductal adenocarcinoma malignant progression. EBioMedicine 2021 (PMID 33819739)
